Organism: Danio rerio
Source: FishEnrichr library GO Biological Process 2018
Set type: genes annotated to a Gene Ontology biological process

Genes (28):
- alpk3a (alpha kinase 3a)
- cemip2 (cell migration inducing hyaluronidase 2)
- dpf3 (double PHD fingers 3)
- fbxo32 (F-box protein 32)
- fermt2 (FERM domain containing kindlin 2)
- gata4 (GATA binding protein 4)
- gja3 (gap junction protein, alpha 3)
- hmcn2 (hemicentin 2)
- igfn1
- lrrc39 (leucine rich repeat containing 39)
- mybpc1 (myosin binding protein C1)
- mybpc2a (myosin binding protein Ca)
- mybpc2b (myosin binding protein Cb)
- mybpc3 (myosin binding protein C3)
- mybpha (myosin binding protein Ha)
- mybphb (myosin binding protein Hb)
- mylka (myosin, light chain kinase a)
- mylkb (myosin light chain kinase b)
- myom1a (myomesin 1a (skelemin))
- myom1b (myomesin 1b)
- myom2a (myomesin 2a)
- myom2b (myomesin 2b)
- myom3 (myomesin 3)
- obsl1a (obscurin like cytoskeletal adaptor 1a)
- obsl1b (obscurin like cytoskeletal adaptor 1b)
- pals1a (protein associated with LIN7 1, MAGUK p55 family member a)
- tnnt2a (troponin T type 2a (cardiac))
- ttn.2 (titin, tandem duplicate 2)

Set: cardiac muscle tissue morphogenesis (GO:0055008)
